# agammaglobulinemia 4, autosomal recessive

Organism: Homo sapiens
Source: GenCC gene-disease validity submissions

Genes (1):
- BLNK (B cell linker): moderate (autosomal recessive, Ambry Genetics); definitive (autosomal recessive, ClinGen) PMID:9697839 PMID:10498607; strong (autosomal recessive, Labcorp Genetics (formerly Invitae)) PMID:10583958 PMID:12761551; strong (autosomal recessive, PanelApp Australia) PMID:10583958 PMID:25893637; 1 more

Identifier: MONDO:0013289
